GO term: regulation of cardiac muscle tissue development
Species: Bos taurus
Database: Gene Ontology annotations
Description: Any process that modulates the frequency, rate or extent of cardiac muscle tissue development.
Identifier: GO:0055024
Synonyms: regulation of heart muscle development
Parent terms: is a regulation of striated muscle tissue development
Regulates: regulates cardiac muscle tissue development
Child terms with annotated genes: negative regulation of cardiac muscle tissue development (1)
Aspect: biological process
Evidence codes: IEA electronic annotation

Genes annotated directly (1):
- JPH2 (junctophilin 2): involved in, IEA

Further genes annotated to more specific terms (1):
FGF3
